# Low-set ears (part 1 of 3)

Organism: Homo sapiens
Source: Human Phenotype Ontology gene annotations

Upper insertion of the ear to the scalp below an imaginary horizontal line drawn between the inner canthi of the eye and extending posteriorly to the ear.

Genes with this phenotype in their diseases (808):
- ACAN: spondyloepimetaphyseal dysplasia, aggrecan type (OMIM:612813, 3/3)
- ACER3 (alkaline ceramidase 3): alkaline ceramidase 3 deficiency (OMIM:617762, 2/2)
- ACOX1: Peroxisomal acyl-CoA oxidase deficiency (ORPHA:2971, frequent); peroxisomal acyl-CoA oxidase deficiency (OMIM:264470, 2/3)
- ACP5: Spondyloenchondrodysplasia with immune dysregulation (OMIM:607944)
- ACTA1: Intermediate nemaline myopathy (ORPHA:171433, occasional); Severe congenital nemaline myopathy (ORPHA:171430, occasional)
- ACTB: Baraitser-Winter syndrome 1 (OMIM:243310)
- ADA2: Diamond-Blackfan anemia (ORPHA:124, very rare)
- ADAMTS15: arthrogryposis, distal, type 12 (OMIM:620545, 4/5)
- ADAMTS2: Dermatosparaxis Ehlers-Danlos syndrome (ORPHA:1901, frequent); Ehlers-Danlos syndrome, dermatosparaxis type (OMIM:225410, 2/5)
- ADAMTS3: Hennekam syndrome (ORPHA:2136, very frequent)
- ADAMTSL2 (ADAMTS like 2): Dermatosparaxis Ehlers-Danlos syndrome (ORPHA:1901, frequent)
- ADAR: Aicardi-Goutières syndrome (ORPHA:51, occasional)
- ADAT3: Intellectual disability-strabismus syndrome (ORPHA:363528, occasional)
- ADGRG6: lethal congenital contracture syndrome 9 (OMIM:616503, 2/4)
- ADNP: Helsmoortel-Van der Aa syndrome (ORPHA:404448, occasional); ADNP-related multiple congenital anomalies - intellectual disability - autism spectrum disorder (OMIM:615873, 11/78)
- ADSL: Adenylosuccinate lyase deficiency (ORPHA:46, very frequent); adenylosuccinate lyase deficiency (OMIM:103050)
- AFF3 (ALF transcription elongation factor 3): KINSSHIP syndrome (OMIM:619297, 3/18)
- AHDC1: AHDC1-related intellectual disability-obstructive sleep apnea-mild dysmorphism syndrome (ORPHA:412069, occasional); AHDC1-related intellectual disability - obstructive sleep apnea - mild dysmorphism syndrome (OMIM:615829, 13/41)
- AHI1: Isolated Joubert syndrome (ORPHA:475, occasional); Joubert syndrome 3 (OMIM:608629)
- AIFM1: spondyloepimetaphyseal dysplasia, Bieganski type (OMIM:300232)
- AKT1: Proteus syndrome (ORPHA:744, occasional)
- ALDH18A1: Autosomal dominant cutis laxa (ORPHA:90348, occasional); ALDH18A1-related de Barsy syndrome (OMIM:219150); cutis laxa, autosomal dominant 3 (OMIM:616603, 8/8)
- ALDH1A2: diaphragmatic hernia 4, with cardiovascular defects (OMIM:620025, 1/3)
- ALDH3A2: Sjögren-Larsson syndrome (ORPHA:816, very rare)
- ALG13: developmental and epileptic encephalopathy, 36 (OMIM:300884, 1/1)
- ALG2 (ALG2 alpha-1,3/1,6-mannosyltransferase): congenital disorder of glycosylation, type Ii (OMIM:607906, 1/3)
- ALG6: ALG6-CDG (ORPHA:79320, occasional)
- ALG8: ALG8-congenital disorder of glycosylation (OMIM:608104, 1/3); ALG8-CDG (ORPHA:79325, occasional)
- ALG9: ALG9-congenital disorder of glycosylation (OMIM:608776, 1/4); ALG9-CDG (ORPHA:79328, occasional); Gillessen-Kaesbach-Nishimura syndrome (OMIM:263210, 10/10)
- ALPK3: cardiomyopathy, familial hypertrophic 27 (OMIM:618052, 7/17)
- ALX1: frontonasal dysplasia - severe microphthalmia - severe facial clefting syndrome (OMIM:613456, 3/3)
- ALX3: frontorhiny (OMIM:136760)
- ALX4: Frontonasal dysplasia-alopecia-genital anomalies syndrome (ORPHA:228390, frequent); frontonasal dysplasia with alopecia and genital anomaly (OMIM:613451, 1/2)
- AMER1: Osteopathia striata-cranial sclerosis syndrome (ORPHA:2780, occasional); osteopathia striata with cranial sclerosis (OMIM:300373)
- ANKH: craniometaphyseal dysplasia, autosomal dominant (OMIM:123000, 1/1)
- ANO1: intestinal dysmotility syndrome (OMIM:620045, 1/2)
- ANTXR1: GAPO syndrome (ORPHA:2067, very frequent)
- ANTXR2: hyaline fibromatosis syndrome (OMIM:228600, 3/5)
- AP1G1 (adaptor related protein complex 1 subunit gamma 1): Usmani-Riazuddin syndrome, autosomal recessive (OMIM:619548, 1/3)
- AP3B1 (adaptor related protein complex 3 subunit beta 1): Hermansky-Pudlak syndrome 2 (OMIM:608233, 2/2)
- AP3D1: Hermansky-Pudlak syndrome 10 (OMIM:617050, 1/1)
- ARID1B: Coffin-Siris syndrome 1 (OMIM:135900)
- ARID2: Coffin-Siris syndrome 6 (OMIM:617808, 3/4)
- ARL13B: Isolated Joubert syndrome (ORPHA:475, occasional)
- ARL3: Joubert syndrome 35 (OMIM:618161); Isolated Joubert syndrome (ORPHA:475, occasional)
- ARMC9: Isolated Joubert syndrome (ORPHA:475, occasional)
- ARVCF: 22q11.2 deletion syndrome (ORPHA:567, very frequent)
- ARX: X-linked lissencephaly with abnormal genitalia (OMIM:300215)
- ASH1L: intellectual developmental disorder, autosomal dominant 52 (OMIM:617796, 1/1)
- ASXL1: Bohring-Opitz syndrome (OMIM:605039, 4/7)
- ASXL2: Shashi-Pena syndrome (OMIM:617190, 2/6)
- ASXL3: Bainbridge-Ropers syndrome (OMIM:615485, 4/7)
- ATIC: AICA-ribosiduria (OMIM:608688, 1/1); AICA-ribosiduria (ORPHA:250977, very frequent)
- ATN1: congenital hypotonia, epilepsy, developmental delay, and digital anomalies (OMIM:618494)
- ATP2B1: intellectual developmental disorder, autosomal dominant 66 (OMIM:619910, 1/12)
- ATP6AP2 (ATPase H+ transporting accessory protein 2): congenital disorder of glycosylation, type IIr (OMIM:301045, 2/3)
- ATP6V0A2: wrinkly skin syndrome (OMIM:278250, 1/1); autosomal recessive cutis laxa type 2A (OMIM:219200); Wrinkly skin syndrome (ORPHA:2834, very frequent); 1 more
- ATP6V1A: autosomal recessive cutis laxa type 2D (OMIM:617403, 2/3); Autosomal recessive cutis laxa type 2, classic type (ORPHA:357074, very frequent)
- ATP6V1B2: DOORS syndrome (ORPHA:79500, frequent)
- ATP6V1E1: autosomal recessive cutis laxa type 2C (OMIM:617402, 4/4); Autosomal recessive cutis laxa type 2, classic type (ORPHA:357074, very frequent)
- ATR: Seckel syndrome 1 (OMIM:210600)
- ATRX: intellectual disability-hypotonic facies syndrome, X-linked, 1 (OMIM:309580); alpha-thalassemia/impaired intellectual development syndrome, X-linked (OMIM:301040, 1/1)
- ATXN7L3: Harel-Tora neurodevelopmental syndrome (OMIM:621377, 6/9)
- AUTS2: autism spectrum disorder due to AUTS2 deficiency (OMIM:615834, 8/23); Autism spectrum disorder due to AUTS2 deficiency (ORPHA:352490, frequent)
- B3GALNT2 (beta-1,3-N-acetylgalactosaminyltransferase 2): Walker-Warburg syndrome (ORPHA:899, occasional)
- B3GALT6: B3GALT6-related spondylodysplastic Ehlers-Danlos syndrome (ORPHA:536467, very frequent)
- B3GAT3: Larsen-like syndrome, B3GAT3 type (OMIM:245600, 4/7)
- B3GLCT (beta 3-glucosyltransferase): Peters plus syndrome (OMIM:261540)
- B4GALT1: B4GALT1-CDG (ORPHA:79332, frequent)
- B4GALT7: Ehlers-Danlos syndrome, spondylodysplastic type, 1 (OMIM:130070, 7/10)
- B4GAT1: Walker-Warburg syndrome (ORPHA:899, occasional)
- B9D1: Isolated Joubert syndrome (ORPHA:475, occasional)
- B9D2: Isolated Joubert syndrome (ORPHA:475, occasional)
- BAP1: Kury-Isidor syndrome (OMIM:619762, 1/11)
- BCL11A: 2p15p16.1 microdeletion syndrome (ORPHA:261349, frequent); Dias-Logan syndrome (OMIM:617101)
- BCOR: microphthalmia, syndromic 1 (OMIM:309800)
- BICRA: Coffin-Siris syndrome 12 (OMIM:619325, 4/12)
- BLTP1: Alkuraya-Kucinskas syndrome (OMIM:617822)
- BMP2 (bone morphogenetic protein 2): short stature, facial dysmorphism, and skeletal anomalies with or without cardiac anomalies 1 (OMIM:617877, 7/12)
- BMP4: microphthalmia with brain and digit anomalies (OMIM:607932)
- BMPER: diaphanospondylodysostosis (OMIM:608022)
- BMPR1A: Juvenile polyposis of infancy (ORPHA:79076, occasional)
- BORCS8: neurodegeneration, infantile-onset, with optic atrophy and brain abnormalities (OMIM:620987, 3/5)
- BRAF (B-Raf proto-oncogene, serine/threonine kinase): LEOPARD syndrome 3 (OMIM:613707, 2/2); Noonan syndrome 7 (OMIM:613706, 4/5); cardiofaciocutaneous syndrome 1 (OMIM:115150, 19/20); 1 more
- BRCC3: Moyamoya angiopathy-short stature-facial dysmorphism-hypergonadotropic hypogonadism syndrome (ORPHA:280679, occasional)
- BRD4: Cornelia de Lange syndrome 6 (OMIM:620568, 1/9)
- BRF1: Cerebellar-facial-dental syndrome (ORPHA:444072, occasional); cerebellar-facial-dental syndrome (OMIM:616202, 6/6)
- BUB1B: mosaic variegated aneuploidy syndrome 1 (OMIM:257300)
- C12orf57: temtamy syndrome (OMIM:218340)
- C2CD3: orofaciodigital syndrome type 14 (OMIM:615948)
- CACHD1: Davis-Wells syndrome (OMIM:621566, 2/3)
- CACNA1C: neurodevelopmental disorder with hypotonia, language delay, and skeletal defects with or without seizures (OMIM:620029, 1/1)
- CACNA2D1: developmental and epileptic encephalopathy 110 (OMIM:620149, 1/2)
- CAMK2G: intellectual developmental disorder 59 (OMIM:618522)
- CAMTA1: cerebellar dysfunction with variable cognitive and behavioral abnormalities (OMIM:614756)
- CAV1: partial lipodystrophy, congenital cataracts, and neurodegeneration syndrome (OMIM:606721, 1/2)
- CBL: CBL-related disorder (OMIM:613563)
- CBY1: Isolated Joubert syndrome (ORPHA:475, occasional)
- CC2D2A: Joubert syndrome with hepatic defect (ORPHA:1454, occasional)
- CCBE1 (collagen and calcium binding EGF domains 1): Hennekam syndrome (ORPHA:2136, very frequent); Hennekam lymphangiectasia-lymphedema syndrome 1 (OMIM:235510)
- CCDC22: 3C syndrome (ORPHA:7, frequent)
- CCDC47 (coiled-coil domain containing 47): trichohepatoneurodevelopmental syndrome (OMIM:618268, 1/4)
- CCN2: kyphomelic dysplasia (OMIM:211350)
- CCNK (cyclin K): intellectual developmental disorder with hypertelorism and distinctive facies (OMIM:618147, 4/4)
- CCNQ (cyclin Q): syndactyly-telecanthus-anogenital and renal malformations syndrome (OMIM:300707, 1/6)
- CD96: C syndrome (OMIM:211750)
- CDC42: Takenouchi-Kosaki syndrome (OMIM:616737)
- CDC42BPB: Chilton-Okur-Chung neurodevelopmental syndrome (OMIM:619841, 1/14)
- CDC45: Meier-Gorlin syndrome 7 (OMIM:617063, 2/15); Ear-patella-short stature syndrome (ORPHA:2554, frequent)
- CDC6: Ear-patella-short stature syndrome (ORPHA:2554, frequent); Meier-Gorlin syndrome 5 (OMIM:613805, 1/1)
- CDCA7: immunodeficiency-centromeric instability-facial anomalies syndrome 3 (OMIM:616910); ICF syndrome (ORPHA:2268, occasional)
- CDH11 (cadherin 11): Elsahy-Waters syndrome (OMIM:211380)
- CDH2: agenesis of corpus callosum, cardiac, ocular, and genital syndrome (OMIM:618929, 4/9)
- CDK10: Al Kaissi syndrome (OMIM:617694, 9/9)
- CDK13: congenital heart defects, dysmorphic facial features, and intellectual developmental disorder (OMIM:617360, 1/7)
- CDKN1C: IMAGe syndrome (OMIM:614732); IMAGe syndrome (ORPHA:85173, very frequent); Silver-Russell syndrome due to a point mutation (ORPHA:397590, frequent)
- CDT1: Ear-patella-short stature syndrome (ORPHA:2554, frequent); Meier-Gorlin syndrome 4 (OMIM:613804, 7/7)
- CENPF: Stromme syndrome (OMIM:243605)
- CEP104: Isolated Joubert syndrome (ORPHA:475, occasional)
- CEP120 (centrosomal protein 120): Isolated Joubert syndrome (ORPHA:475, occasional)
- CEP152: Seckel syndrome 5 (OMIM:613823, 6/8)
- CEP41: Isolated Joubert syndrome (ORPHA:475, occasional)
- CEP55: multinucleated neurons-anhydramnios-renal dysplasia-cerebellar hypoplasia-hydranencephaly syndrome (OMIM:236500, 3/3)
- CEP57: mosaic variegated aneuploidy syndrome 2 (OMIM:614114, 2/2)
- CHAMP1: neurodevelopmental disorder with hypotonia, impaired language, and dysmorphic features (OMIM:616579, 3/5)
- CHASERR: neurodevelopmental disorder with dysmorphic facies, absent speech and ambulation, and brain abnormalities (OMIM:621012, 1/1)
- CHD3: Snijders Blok-Campeau syndrome (OMIM:618205)
- CHD4: Sifrim-Hitz-Weiss syndrome (OMIM:617159)
- CHD5: parenti-mignot neurodevelopmental syndrome (OMIM:619873, 1/16)
- CHD7: CHARGE syndrome (OMIM:214800, 2/3)
- CHMP1A: pontocerebellar hypoplasia type 8 (OMIM:614961, 1/6)
- CHRNA1: lethal multiple pterygium syndrome (OMIM:253290)
- CHRND: lethal multiple pterygium syndrome (OMIM:253290)
- CHRNG: Autosomal recessive multiple pterygium syndrome (ORPHA:2990, frequent); autosomal recessive multiple pterygium syndrome (OMIM:265000, 1/3); lethal multiple pterygium syndrome (OMIM:253290)
- CHST14: Ehlers-Danlos syndrome, musculocontractural type 1 (OMIM:601776, 5/5)
- CHST3: Larsen-like syndrome, B3GAT3 type (OMIM:245600, 4/7)
- CHSY1: Temtamy preaxial brachydactyly syndrome (ORPHA:363417, occasional)
- CHUK: Bartsocas-Papas syndrome 2 (OMIM:619339, 1/1)
- CILK1 (ciliogenesis associated kinase 1): Cranioectodermal dysplasia 6 (OMIM:621337, 1/5); endocrine-cerebro-osteodysplasia syndrome (OMIM:612651, 4/6)
- CIROZ (ciliated left-right organizer protein containing ZP-N domains): visceral heterotaxy 14 (OMIM:621080, 1/1)
- CLCN3: neurodevelopmental disorder with hypotonia and brain abnormalities (OMIM:619512, 1/9)
- CNOT1 (CCR4-NOT transcription complex subunit 1): Pancreatic agenesis-holoprosencephaly syndrome (ORPHA:556955, occasional)
- CNOT2 (CCR4-NOT transcription complex subunit 2): intellectual developmental disorder with nasal speech, dysmorphic facies, and variable skeletal anomalies (OMIM:618608, 4/4)
- CNOT3 (CCR4-NOT transcription complex subunit 3): intellectual developmental disorder with speech delay, autism, and dysmorphic facies (OMIM:618672, 1/16)
- CNTNAP1 (contactin associated protein 1): congenital hypomyelinating neuropathy 3 (OMIM:618186)
- COG1: COG1-congenital disorder of glycosylation (OMIM:611209, 2/2)
- COG3: congenital disorder of glycosylation, type IIbb (OMIM:620546, 1/4)
- COG5: COG5-CDG (ORPHA:263487, frequent)
- COG7: COG7-congenital disorder of glycosylation (OMIM:608779, 2/2)
- COG8: COG8-congenital disorder of glycosylation (OMIM:611182, 1/4)
- COL11A1: Marshall syndrome (OMIM:154780); fibrochondrogenesis 1 (OMIM:228520); Fibrochondrogenesis (ORPHA:2021, frequent)
- COL11A2: Fibrochondrogenesis (ORPHA:2021, frequent)
- COL13A1: congenital myasthenic syndrome 19 (OMIM:616720, 3/3)
- COL2A1: Torrance type platyspondylic dysplasia (OMIM:151210, 1/2); Platyspondylic dysplasia, Torrance type (ORPHA:85166, frequent)
- COL4A1: Walker-Warburg syndrome (ORPHA:899, occasional)
- COLEC10: 3MC syndrome (ORPHA:293843, occasional)
- COLEC11: 3MC syndrome (ORPHA:293843, occasional)
- COMT: 22q11.2 deletion syndrome (ORPHA:567, very frequent)
- CPAP (centrosome assembly and centriole elongation protein): Seckel syndrome 4 (OMIM:613676, 2/2)
- CPLANE1: orofaciodigital syndrome type 6 (OMIM:277170); Isolated Joubert syndrome (ORPHA:475, occasional)
- CPT2: carnitine palmitoyl transferase II deficiency, neonatal form (OMIM:608836)
- CREBBP: Menke-Hennekam syndrome 1 (OMIM:618332, 12/24); Rubinstein-Taybi syndrome due to CREBBP mutations (OMIM:180849, 6/6); Rubinstein-Taybi syndrome due to CREBBP mutations (ORPHA:353277, very frequent); 1 more
- CRELD1: Jeffries-Lakhani neurodevelopmental syndrome (OMIM:620771, 1/18)
- CRLF1: Cold-induced sweating syndrome 1 (OMIM:272430)
- CRNKL1: progressive microcephaly with simplified gyral pattern and cerebellar hypoplasia (OMIM:621436, 1/1)
- CRPPA: Walker-Warburg syndrome (ORPHA:899, occasional); muscular dystrophy-dystroglycanopathy (congenital with brain and eye anomalies), type A, 7 (OMIM:614643)
- CSNK2A1: Okur-Chung neurodevelopmental syndrome (OMIM:617062, 2/5)
- CSPP1: Joubert syndrome with Jeune asphyxiating thoracic dystrophy (ORPHA:397715, occasional); Isolated Joubert syndrome (ORPHA:475, occasional)
- CTCF: CTCF-related neurodevelopmental disorder (OMIM:615502, 3/50)
- CTNNB1 (catenin beta 1): Osteopathia striata-cranial sclerosis syndrome (ORPHA:2780, occasional)
- CTSD: neuronal ceroid lipofuscinosis 10 (OMIM:610127, 3/4)
- CTU2: microcephaly, facial dysmorphism, renal agenesis, and ambiguous genitalia syndrome (OMIM:618142, 1/3)
- CUX1: global developmental delay with or without impaired intellectual development (OMIM:618330, 1/9)
- CWC27: Brachydactyly-short stature-retinitis pigmentosa syndrome (ORPHA:166035, occasional); metaphyseal chondrodysplasia-retinitis pigmentosa syndrome (OMIM:250410, 8/10)
- DAG1: Walker-Warburg syndrome (ORPHA:899, occasional)
- DCPS: Al-Raqad syndrome (OMIM:616459, 3/3)
- DDB1: White-Kernohan syndrome (OMIM:619426, 1/8)
- DDR2: warburg-cinotti syndrome (OMIM:618175)
- DDX3X (DEAD-box helicase 3 X-linked): Toriello-Carey syndrome (ORPHA:3338, occasional)
- DDX59: orofaciodigital syndrome V (OMIM:174300, 3/3)
- DDX6: intellectual developmental disorder with impaired language and dysmorphic facies (OMIM:618653, 2/4)
- DEPDC5: developmental and epileptic encephalopathy 111 (OMIM:620504, 2/7)
- DHCR24 (24-dehydrocholesterol reductase): desmosterolosis (OMIM:602398, 4/10); Desmosterolosis (ORPHA:35107, frequent)
- DHCR7 (7-dehydrocholesterol reductase): Smith-Lemli-Opitz syndrome (OMIM:270400, 2/2)
- DHODH: postaxial acrofacial dysostosis (OMIM:263750)
- DHPS: neurodevelopmental disorder with seizures and speech and walking impairment (OMIM:618480, 1/5)
- DHRS3 (dehydrogenase/reductase 3): craniosynostosis-scoliosis syndrome (OMIM:621499, 2/2)
- DHX30: neurodevelopmental disorder with severe motor impairment and absent language (OMIM:617804, 1/12)
- DHX9: intellectual developmental disorder, autosomal dominant 75 (OMIM:620988, 1/1)
- DIS3L2: Perlman syndrome (ORPHA:2849, frequent); Perlman syndrome (OMIM:267000)
- DLX4: orofacial cleft 15 (OMIM:616788, 1/2)
- DMRT2: spondylocostal dysostosis 7 (OMIM:621523, 1/1)
- DNM1: developmental and epileptic encephalopathy, 31B (OMIM:620352, 1/1)
- DNMT3B: immunodeficiency-centromeric instability-facial anomalies syndrome 1 (OMIM:242860); ICF syndrome (ORPHA:2268, occasional)
- DOCK6: Adams-Oliver syndrome 2 (OMIM:614219)
- DONSON: Meier-Gorlin syndrome 10 (OMIM:621528, 3/3); microcephaly-micromelia syndrome (OMIM:251230)
- DPF2: Coffin-Siris syndrome 7 (OMIM:618027, 4/7)
- DPH1: developmental delay with short stature, dysmorphic facial features, and sparse hair 1 (OMIM:616901, 8/8); Craniofacial dysplasia-short stature-ectodermal anomalies-intellectual disability syndrome (ORPHA:459061, occasional)
- DPH2: Craniofacial dysplasia-short stature-ectodermal anomalies-intellectual disability syndrome (ORPHA:459061, occasional); developmental delay with short stature, dysmorphic facial features, and sparse hair 2 (OMIM:620062, 3/3)
- DPYSL5 (dihydropyrimidinase like 5): 3C syndrome (ORPHA:7, frequent)
- DRG1: Tan-Almurshedi syndrome (OMIM:620641, 4/4)
- DST: lethal congenital contracture syndrome 12 (OMIM:621511, 1/1); hereditary sensory and autonomic neuropathy type 6 (OMIM:614653, 1/3)
- DVL1: autosomal dominant Robinow syndrome 2 (OMIM:616331, 1/1); autosomal dominant Robinow syndrome 1 (OMIM:180700, 2/6); Autosomal dominant Robinow syndrome (ORPHA:3107, occasional)
- DVL3: Autosomal dominant Robinow syndrome (ORPHA:3107, occasional); autosomal dominant Robinow syndrome 3 (OMIM:616894, 1/4)
- DYNC2LI1: short-rib thoracic dysplasia 15 with polydactyly (OMIM:617088, 1/2)
- DYRK1A: DYRK1A-related intellectual disability syndrome (OMIM:614104, 2/2)
- DZIP1L: Autosomal recessive polycystic kidney disease (ORPHA:731, very rare)
- EBF3: Distal deletion 10q syndrome (ORPHA:96148, occasional); hypotonia, ataxia, and delayed development syndrome (OMIM:617330, 5/16)
- EBP: MEND syndrome (OMIM:300960, 1/1); MEND syndrome (ORPHA:401973, frequent); X-linked dominant chondrodysplasia punctata (ORPHA:35173, occasional)
- EDEM3: congenital disorder of glycosylation, type 2v (OMIM:619493, 3/12)
- EDNRA: mandibulofacial dysostosis with alopecia (OMIM:616367)
- EED: Cohen-Gibson syndrome (OMIM:617561)
- EEF1A2: autosomal dominant intellectual developmental disorder 38 (OMIM:616393, 1/2)
- EFEMP2 (EGF-like fibulin extracellular matrix protein 2): cutis laxa, autosomal recessive, type 1B (OMIM:614437)
- EFL1: Shwachman-Diamond syndrome 2 (OMIM:617941, 4/6)
- EFTUD2: Mandibulofacial dysostosis-microcephaly syndrome (ORPHA:79113, very frequent); mandibulofacial dysostosis-microcephaly syndrome (OMIM:610536)
- EIF4A3: Richieri Costa-Pereira syndrome (OMIM:268305)
- EIF5A: Faundes-Banka syndrome (OMIM:619376, 3/7)
- ELN: Autosomal dominant cutis laxa (ORPHA:90348, occasional)
- EP300: Rubinstein-Taybi syndrome due to EP300 haploinsufficiency (OMIM:613684, 2/9); Rubinstein-Taybi syndrome due to EP300 haploinsufficiency (ORPHA:353284, very frequent); Rubinstein-Taybi syndrome due to CREBBP mutations (OMIM:180849, 6/6)
- EPG5: Vici syndrome (OMIM:242840, 2/27)
- ERCC1: cerebrooculofacioskeletal syndrome 4 (OMIM:610758, 1/1)
- ERCC4: Fanconi anemia complementation group Q (OMIM:615272, 1/2)
- ERCC5: cerebrooculofacioskeletal syndrome 3 (OMIM:616570, 3/5)
- ERI1: spondyloepimetaphyseal dysplasia, Guo-Campeau type (OMIM:620663, 3/3); Hoxha-Aliu syndrome (OMIM:620662, 1/5)
- ESCO2: Roberts-SC phocomelia syndrome (OMIM:268300)
- EXOC2: neurodevelopmental disorder with dysmorphic facies and cerebellar hypoplasia (OMIM:619306, 1/3)
- EXOC7 (exocyst complex component 7): neurodevelopmental disorder with seizures and brain atrophy (OMIM:619072, 1/8)
- EXOSC2: retinitis pigmentosa-hearing loss-premature aging-short stature-facial dysmorphism syndrome (OMIM:617763, 3/3)
- EXOSC9: pontocerebellar hypoplasia, type 1D (OMIM:618065)
- EYA1: branchiootic syndrome 1 (OMIM:602588)
- FAM20C: Osteosclerotic bone dysplasia (ORPHA:1832, very frequent); lethal osteosclerotic bone dysplasia (OMIM:259775)
- FANCB: Fanconi anemia complementation group B (OMIM:300514, 3/6)
- FANCD2: Fanconi anemia complementation group D2 (OMIM:227646, 3/29)
- FANCL: Fanconi anemia complementation group L (OMIM:614083, 1/3)
- FAT4 (FAT atypical cadherin 4): Hennekam syndrome (ORPHA:2136, very frequent)
- FBLN5: Autosomal dominant cutis laxa (ORPHA:90348, occasional)
- FBN1: Neonatal Marfan syndrome (ORPHA:284979, frequent); Shprintzen-Goldberg syndrome (ORPHA:2462, very frequent)
- FBXL4: mitochondrial DNA depletion syndrome 13 (OMIM:615471, 15/68)
- FBXO11: intellectual developmental disorder with dysmorphic facies and behavioral abnormalities (OMIM:618089, 2/20)
- FBXO22: Tayoun-Maawali syndrome (OMIM:621184, 6/14)
- FDFT1: squalene synthase deficiency (OMIM:618156, 1/3)
- FEM1B: neurodevelopmental disorder with behavioral, ear, and skeletal abnormalities (OMIM:621263, 1/1)
- FGF10: Lacrimoauriculodentodigital syndrome (ORPHA:2363, occasional)
- FGF20: Renal agenesis, bilateral (ORPHA:1848, very frequent)
- FGFR1: osteoglophonic dysplasia (OMIM:166250); Pfeiffer syndrome type 1 (ORPHA:93258, frequent); Hartsfield-Bixler-Demyer syndrome (OMIM:615465)
- FGFR2: Saethre-Chotzen syndrome (ORPHA:794, occasional); Pfeiffer syndrome type 3 (ORPHA:93260, frequent); Pfeiffer syndrome type 1 (ORPHA:93258, frequent); 6 more
- FGFR3: Saethre-Chotzen syndrome (ORPHA:794, occasional); Lacrimoauriculodentodigital syndrome (ORPHA:2363, occasional)
- FHL1: Uruguay faciocardiomusculoskeletal syndrome (OMIM:300280)
- FIG4: Yunis-Varon syndrome (ORPHA:3472, frequent); Yunis-Varon syndrome (OMIM:216340, 27/27)
- FKRP: muscular dystrophy-dystroglycanopathy (congenital with brain and eye anomalies), type A1 (OMIM:236670, 1/2); Walker-Warburg syndrome (ORPHA:899, occasional)
- FKTN: muscular dystrophy-dystroglycanopathy (congenital with brain and eye anomalies), type A1 (OMIM:236670, 1/2); Walker-Warburg syndrome (ORPHA:899, occasional)
- FLNA: Otopalatodigital syndrome type 2 (ORPHA:90652, very frequent); Melnick-Needles syndrome (OMIM:309350, 2/2); otopalatodigital syndrome type 2 (OMIM:304120); 2 more
- FLNB: Atelosteogenesis type I (ORPHA:1190, occasional); atelosteogenesis type I (OMIM:108720, 1/1)
- FLVCR1: neurodevelopmental disorder with microcephaly, absent speech, and hypotonia (OMIM:621060, 1/1)
- FOXE1: Bamforth-Lazarus syndrome (OMIM:241850, 1/7)
- FOXF1: alveolar capillary dysplasia with misalignment of pulmonary veins (OMIM:265380, 1/14)
- FOXL2: Blepharophimosis-ptosis-epicanthus inversus syndrome plus (ORPHA:572333, frequent)
- FOXP2: 7q31 microdeletion syndrome (ORPHA:251061, occasional)
- FRA10AC1: neurodevelopmental disorder with growth retardation, dysmorphic facies, and corpus callosum abnormalities (OMIM:620113, 2/5)
- FRAS1: Fraser syndrome 1 (OMIM:219000)
- FREM1 (FRAS1 related extracellular matrix 1): BNAR syndrome (OMIM:608980, 1/2)
- FREM2: Fraser syndrome 2 (OMIM:617666, 1/4)
- FRMD4A: severe intellectual disability-corpus callosum agenesis-facial dysmorphism-cerebellar ataxia syndrome (OMIM:616819)
- FRYL (FRY like transcription coactivator): Pan-Chung-Bellen syndrome (OMIM:621049, 2/14)
- FUCA1: fucosidosis (OMIM:230000, 2/2)
- FZD2 (frizzled class receptor 2): Autosomal dominant Robinow syndrome (ORPHA:3107, occasional)
- GABRA3: epilepsy, X-linked 2, with or without impaired intellectual development and dysmorphic features (OMIM:301091, 3/30)

Identifier: HP:0000369
Synonyms: Low set ears; Low-set pinnae; Lowset ears; Melotia
Parent terms: is a Abnormal location of ears
